NR1H3 (nuclear receptor subfamily 1 group H member 3)
Homo sapiens, ChEA3 tissue library, ovary

Content: genes co-expressed with the factor in samples of this tissue

Co-expressed genes (300):
GUK1, C1QA, APOE, CPNE5, SDF2L1, PSMB10, C1QB, C1QC, APRT, MSRB1, TMEM176B, ECI1, NLRC3, LYZ, TAPBPL, ADCY9, IGHV2-5, IGKV1-39, ABHD15, ITGB7, CD4, IGKV3D-15, COMT, BLVRB, NDUFV1,
MMP9, IGHG3, ARHGEF10L, ACP2, IGKV1-5, RNH1, LRRC32, TYMP, IGHGP, ARPC1B, TNFRSF14, SLC15A3, ARHGAP45, MZB1, DERL3, ACP5, IGHV1-24, TKFC, CH17-60O17.5, IGLV2-8, ZNHIT1, SLC37A4, MAPK9, IGKV1-9, RNPEPL1,
PDCD1, TRBC2, CCR2, IGHV1-3, SLCO2B1, ACY1, FIS1, COPE, CYP27A1, DBP, IGLV3-21, ATP2A3, ZMAT5, MFNG, TOR3A, NRROS, IGKV2D-28, IRF8, VEGFB, CSF1R, TST, IGKV1-6, PGAP6, SHISA5, MST1,
CETP, IGKV1OR2-3, H2BP1, TRABD, IGKV6-21, NAA38, IGHV4-61, LDLRAP1, JOSD2, PC, TRBC1, PTPRCAP, GCDH, CIAO3, CD68, TRAC, SASH3, VSNL1, APLNR, UGT1A3, DGKA, NAPSB, SDF4, IGHV4-59, GFI1,
HYAL2, IL2RB, POR, IGLV1-51, VAMP5, CD37, IGHV1-46, UCN, FCGRT, IFI30, TTC38, TENT5C, RAB24, ACAD8, IRF7, APOL3, LMAN2, OR2I1, SPATA20P1, IGHV4-4, S1PR3, TYROBP, RASSF1, ITGAL, TIFAB,
ESRRA, ASB2, IGHV4-31, SLC35C1, DDX49, SLC35A4, IL2RG, REEP6, CD79A, ITGB2, C4BPA, GRAP, PECAM1, ABCA7, DOCK6, HES7, TMC8, HDHD5, IGLV1-40, IGHV3-71, UQCR11, IGHV2-26, UNC93B1, PIM2, AZGP1,
SGSM3, IGLV5-37, A1BG, DCXR, ADA2, CSK, IGKV1-17, TMEM176A, ETFB, STAB1, PSMG3, MAN2C1, ADGRA2, IGHG1, CD3E, PTCD1, IGHV3-66, TAGAP, STARD10, CD38, TPST2, CYP4A11, POLR2L, HAGH, LRP5,
RP11-444B24.2, IGLL5, SLC27A5, KIAA2013, TAT, UGT1A4, APOA2, NLRC5, PNPLA6, MXD4, IGHA1, NPEPL1, PLOD3, CD14, HLA-DQB1, DNPH1, FAAP20, SIGLEC1, CORO7, POLD4, NUDT16L1, IGHV4-55, LRRC25, ADAMDEC1, AC018738.2,
ACADS, CYP2E1, GNPTG, SLA2, PTK2B, MYO1G, RAD9A, PTAFR, CCS, STAT5A, SLC38A3, CD1D, APOC3, BRD1, VPS51, IL21R, SIDT2, CD5L, IGHV1-69-2, HGFAC, FURIN, SERPINF2, FBXL15, PRMT7, MAT1A,
MGAT4B, ITIH4, MST1P2, AHSG, SH2D3C, ABCC6, APOC1, FCGR2A, CCDC88B, HLA-DPA1, FTCD, MPEG1, SCRN2, WDR13, ADH4, APOB, F2, GCHFR, AGMAT, ANGPTL6, FCMR, UGT1A1, KLHL6, CORO1B, SEPTIN1,
RP11-302M6.4, FGG, CST3, CRELD2, IGKV1OR22-1, BUD31, CCL21, KHK, MAP4K1, MIIP, TMPRSS6, CCDC88C, WNT2B, RASAL3, ASGR2, IGHV1OR15-4, RP11-361C13.1, ASL, PGLYRP2, MRNIP, MRPL53, CNPY3, CD27, CTSS, TFR2,
LILRB4, AMBP, ALDOB, PLEKHJ1, SCAND3, TTR, MT1G, TMEM9, IGKV2-38, FAM174C, F10, ESRRAP1, MRPL17, SDS, IGHG2, GRK2, CTSH, PTDSS2, IGKV1-37, KRT8P42, F12, CYP3A4, SYNE3, MCRIP2, CFD
